Organism: Homo sapiens
Source: ChEA3 tissue library, circulatory
Content: genes co-expressed with the factor in samples of this tissue

Co-expressed genes (300):
STAU2, LRIG2, MAPK8, CTPS2, CBR4, MBTD1, PTPN4, CACUL1, PLEKHA1, MATR3, RSPRY1, DCAF16, ICE2, DDX6, PDS5B, SMAD4, TCF4, ZNF678, CTDSPL2, DCP2, ATF2, RNF169, DDX17, ZDHHC21, ZYG11B,
EPB41L4A, ELK4, ZNF33B, MCM9, ZC3H11A, NUDT3, RBM12B, POC1B, DENND4C, ZNF426, MAP3K1, ARID2, LCORL, AKT3, SYNJ2BP, POU2F1, BAZ2B, ARHGEF12, KLHL3, ZBTB44, ALG10B, ABRAXAS1, PCMTD2, TACC1, SLF2,
CREB1, NNT, ZMYM2, GPALPP1, GAPVD1, TRIM33, ZNF254, CNTLN, TIA1, RC3H1, AGTPBP1, TTC21B, PPP6R3, FRYL, HACE1, MTF2, ELF2, ZNF638, NFIB, FBXL20, CLASP1, DENND6A, TAF8, ARL5A, UBXN7,
CASD1, FGD4, USP37, OTULIN, PHIP, SMAD2, CHD7, PTBP2, NR2C2, ZNF8, DISC1, SP1, TJP1, PCCA, TFPI, MPHOSPH9, KATNBL1, ARPIN, USP31, USP6NL, ZNF124, SANBR, HAPSTR1, USF3, SUGT1,
RNF152, AGO4, TDRD3, ZNF93, LRCH3, TMEM65, MMS22L, ZNF207, NPAT, ANGEL2, FAM117B, LRRC57, TOR1AIP2, ASCC1, PTEN, ZNF280D, CLASP2, FCHO2, GAB1, AGO1, SCAI, PTGR3, BRWD1, FUBP1, LIMD1,
DYRK1A, THUMPD1, ZNF235, EIF4E3, UBN2, ATAD2B, SH3BGRL2, HMBOX1, AFF1, RC3H2, LMBR1, ZNF587, PAPOLG, PLEKHA8, RP11-578F21.1, STRN, ZBTB34, TRIM13, ODF2L, NFATC3, SP3, DGKH, ZNF75D, ZNF765, KLHL24,
RP11-277I20.2, ZNF260, CDKAL1, SOS2, ASB3, ZBED6, RMND5A, ARPP19, PTBP3, TRDMT1, TCEANC2, TASOR, NDUFS1, APPL1, GAB3, STARD9, POFUT3, DICER1, FOXN3, MRPL42, SP4, TAOK1, ETNK1, ORC2, ZNF264,
TMEM168, CTD-2245F17.3, EFCAB13, BTBD3, CPLANE1, TMEM170A, ZNF250, PEX1, ZNF445, RFTN2, PSMD10P1, RP11-406H23.5, ZNF559, ZNF780B, RP11-311B14.1, MGAT4A, PCM1, ABCA5, RP11-793H13.12, USP28, KIAA1143, ZNF780A, AP5M1, TNRC6B, KLF12,
PRKD3, NFAT5, ZNF704, VPS13C, PANK3, MORC3, MYO9A, ZNF555, ZNF546, NSD3, MED13, ZNF714, ATE1, INSR, LCLAT1, SBF2, N4BP2, ZFP14, FBXL4, PHF14, KAT6A, RFX3, ZNF451, ANKRD26, PHACTR2,
CARF, WSB1, ZNF557, XRCC2, SIKE1, CREBZF, ZNF680, PTAR1, DDHD2, EXOSC6, RNF144A, MRRF, ZNF84, PKN2, INO80D, TBL1XR1, GJA6P, FNBP1L, ZBTB37, FGD6, BMPR2, PPP1CB, PLD1, RP11-160A9.3, CCNC,
RPS6KA5, PIK3C3, FOXN2, NCBP3, PROX1, SLC44A1, RBBP4, ZNF562, FNTA, TMOD3, PIKFYVE, CNOT2, EEF2K, GABPB1, DPY19L1P1, FAM241A, RAD51D, ARIH1, RPS4XP5, RP11-381O7.3, KIAA0825, DMTF1, AC002543.2, LIN7C, CCDC171,
INO80C, ZNF100, KRABD5, S100PBP, NHLRC2, ABLIM1, KALRN, SLC60A2, ATRX, MBD5, ZDHHC15, AFDN, HERC1, TULP4, ARFGEF1, ZNF510, MOB1A, SUZ12P1, NPHP3, B3GAT1, PPIP5K2, ATF7IP, KANSL1L, KLHL23, ZNF808

Transcription factor: GPBP1L1 (GC-rich promoter binding protein 1 like 1)
